# decreased rate of protein movement within plasma membrane at cell tip

Organism: Schizosaccharomyces pombe
Source: PomBase single-locus phenotype annotations

A cellular process phenotype observed in the vegetative growth phase of the life cycle in which the movement of one or more proteins within the plasma membrane of the cell tip occurs more slowly than normal.

Genes whose perturbation gives this phenotype (4):
- cdc42 (Rho family GTPase Cdc42): cdc42-mCherrySW-psy1TM (fusion_or_chimera, Not assayed or wild type, microscopy) PMID:25837586
- tea4 (tip elongation aberrant protein Tea4): tea4delta (deletion, microscopy) PMID:25837586
- shk1 (PAK-like kinase Shk1): orb2-34 (unknown, Not assayed or wild type, microscopy) PMID:25837586
- end4 (clathrin adaptor End4): end4delta (deletion, microscopy) PMID:25837586

Identifier: FYPO:0005801
Synonyms: decreased rate of protein movement within plasma membrane at cell tip during vegetative growth; reduced rate of protein movement within plasma membrane at cell tip; slow protein movement within plasma membrane at cell tip
Parent terms: is a abnormal protein movement within plasma membrane during vegetative growth
